# transmembrane protein transporter activity

Organism: Aspergillus nidulans FGSC A4
Source: Gene Ontology annotations
Aspect: molecular function
Evidence codes: IBA biological aspect of ancestor; IEA electronic annotation

Enables the transfer of a protein from one side of a membrane to the other.

Genes annotated directly (8):
- ANIA_01105 (mitochondrial import receptor subunit TOM22): contributes to, IEA
- ANIA_01892 (protein transporter TIM17): contributes to, IBA; IEA
- ANIA_06269 (Sec62 family protein translocation protein): enables, IBA
- ANIA_08059 (translocation channel protein TIM22): enables, IEA
- ANIA_10159 (uncharacterized protein): contributes to, IBA
- pex13 (peroxin PEX13): enables, IEA
- tim50: contributes to, IEA
- tom70 (putative mitochondrial outer membrane translocase receptor (TOM70)): contributes to, IBA

Genes annotated directly: enables, IBA; IEA (4):
tom40 ANIA_04589 ANIA_07721 ANIA_06348

Identifier: GO:0008320
Synonyms: protein transmembrane transporter activity
Parent terms: is a macromolecule transmembrane transporter activity; is a protein transporter activity
Child terms with annotated genes: protein-transporting ATPase activity (1)
